CAPAN2
Homo sapiens, Harmonizome dataset CCLE Cell Line Gene CNV Profiles

Set type: cell line
Association: gene-cell line associations by copy number variation of gene across cell lines
Measurement: copy number variation by microarray

High copy number (696):
C2CD4A, EPHX3, NOTCH3, BRD4, KLHL2, VPS13C, OR1I1, CASP14, HACL2, SYDE1, TEKTL1, AKAP8, AKAP8L, RASAL3, WIZ, MIR1470, TNNT3, ADAM12, BET1L, CIMAP1A, ATP11A, KCNQ1DN, KCNQ1OT1, MRPL23, CD81,
TRPM5, TSSC4, MRPL23-AS1, MIR675, H19, KCNQ1, IFITM10, CTSD, TNNI2, SYT8, RIC8A, NLRP6, PGGHG, IFITM5, IFITM2, SIGIRR, PKP3, IFITM3, IFITM1, ANO9, SIRT3, ASCL2, C11orf21, TSPAN32, PCDHA10,
RIC3, LMO1, KRTAP5-AS1, DUSP8, KRTAP5-1, KRTAP5-2, KRTAP5-4, CDKN1C, SCT, CDHR5, DRD4, FAM99A, TUB, EIF3F, NLRP10, OR10A6, OR10A3, MIR4298, LSP1, PSMD13, B4GALNT4, PTDSS2, SNORA54, NAP1L4, PHLDA2,
CARS1, SLC67A1-AS, SLC67A1, RNH1, LMNTD2, LRRC56, MIR210HG, RASSF7, HRAS, MIR210, IRF7, MRGPRE, MRGPRG, MRGPRG-AS1, OSBPL5, KRTAP5-3, FAM99B, UGT2B28, DEAF1, KRTAP5-6, LYVE1, MIR4485, MTRNR2L8, RNF141, BRSK2,
AMPD3, TOLLIP-DT, MUC2, MUC5B, TOLLIP, OR7E12P, ZNF195, MUC6, RPLP2, POLR2L, CD151, CEND1, CRACR2B, PIDD1, TSPAN4, PNPLA2, SLC25A22, SNORA52, EPS8L2, LOC171391, TMEM80, CHID1, GATD1, AP2A2, OR5P3,
OR5E1P, LOC283299, LOC143666, PHRF1, TALDO1, CTR9, SNORD97, EIF4G2, OR7E14P, PIK3C2A, RPS13, C11orf58, PCDHA8, PCDHA9, PCDHA5, PCDHA4, PCDHA7, PCDHA1, PCDHA3, PCDHA2, PCDHA6, ZBED5, ZBED5-AS1, CSNK2A3, ART5,
RBMXL2, ZNF214, NLRP14, CHRNA10, ART1, OR2D2, ARFIP2, OR10A4, TIMM10B, DNHD1, OR6A2, OR2AG1, OR10A2, ILK, RRP8, TAF10, OR2AG2, MRPL17, DCHS1, GVINP1, TPP1, OR10A5, HPX, SMPD1, APBB1,
IRAG1-AS1, KRTAP5-5, IRAG1, PLEKHA7, NUP98, RPL27A, TRIM66, SNORA3B, SNORA3A, PGAP2, RHOG, ASCL3, AKIP1, C11orf16, MIR4687, TMEM9B, NRIP3, SYT9, OR2D3, ZNF215, OLFML1, MAPK10, CYB5R2, OVCH2, OR56B4,
TRIM3, TSSC2, CNGA4, OR52B2, OR52W1, C11orf42, FHIP1B, SNORA23, IPO7, ADM, MIR4686, MIR483, TH, INS, IGF2-AS, IGF2, INS-IGF2, OR52I2, OR52I1, TRIM68, OR51G1, OR51G2, OR51T1, CAVIN3, OR52K1,
OR52K2, OR51F2, OR52R1, OR51F1, OR51S1, OR51A7, STK33, DENND2B, MIR5691, SCUBE2, KRT8P41, MIR4299, TRPC2, PPFIBP2, DENND5A, LOC644656, ZNF143, COPB1, CALCB, OR52M1, PSMA1, SOX6, PTH, OR5P2, TRIM21,
WEE1, TMEM41B, INSC, GALNT18, CALCA, CYP2R1, OR51E2, OR51D1, OR51E1, PDE3B, C11orf40, OR56A1, OR56B1, OR52N4, TRIM34, OR52D1, TRIM5, TRIM22, UBQLN3, UBQLNL, OR52H1, LINC01106, OR52B6, OR52E2, OR52A5,
OR52A1, RRAS2, OR52L1, LOC440028, OR56A4, OR51B6, OR51B2, OR51M1, OR51B4, OR51Q1, HBE1, HBD, HBBP1, HBB, OR51V1, HNRNPA1P33, OR51I1, BMAL1, BTBD10, SYT15, OR52B4, FAR1, GPRIN2, MMP26, OR51L1,
OR52J3, NPY4R, OR52E6, SBF2-AS1, OR52N2, SPON1, OR56A5, OR56A3, SWAP70, OR51I2, TENM1, MPV17L2, RAB3A, DKK3, PIK3R2, IFI30, PDE4C, HBG2, MAST3, IQCN, LOC729966, MIR3188, JUND, OR51B5, RRM1,
IL12RB1, HBG1, USP47, MICAL2, LOC100506082, TMEM59L, KLHL26, LSM4, REX1BD, CRLF1, PARVA, ECT2, SPATA16, NCEH1, CCKBR, MIR3189, SLC5A5, COMP, CRTC1, KCNN1, LINC00842, ARRDC2, SNORA68, RPL18A, LRRC25,
SSBP4, ISYNA1, FKBP8, UBA52, NWD1, TMEM38A, GDF15, TMEM212, SBF2, GHSR, TNFSF10, MAP1S, FCHO1, HAUS8, CCDC124, LINC00958, TEAD1, RASSF10, UNC13A, PGLS, NIBAN3, COLGALT1, GTPBP3, ANO8, KXD1,
SLC27A1, SMIM7, MYO9B, JAK3, INSL3, B3GNT3, F2RL3, SIN3B, CHERP, CALR3, C19orf44, MVB12A, NXNL1, BST2, TMEM221, PLVAP, PGPEP1, ELL, CTSLP2, MRPL34, DDA1, ANKLE1, ABHD8, MOB2, FAM32A,
CIB3, KLF2, NR2F6, OCEL1, USE1, BABAM1, USHBP1, GDF1, CERS1, UPF1, AP1M1, HSH2D, HOMER3, DDX49, CISD2, COPE, UBE2D3, OR10H5, OR10H1, OR51A2, UCA1, FNDC3B, REXO2, RAB8A, SUGP2,
OR8B4, NXPE4, NXPE1, EPS15L1, OR52E8, SLC35E1, LINC00661, SLC9B1, DDIT4L, NFKB1, SLC9B2, CYP4F24P, EMCN, BDH2, CYP4F11, GMIP, LPAR2, ATP13A1, SLC25A42, OR10H4, OR8D4, OR6X1, CYP4F2, OR6T1, OR4D5,
MRC1, ARMC6, OR6M1, TMEM225, OR10S1, RBM7, MIRLET7A2, TPM4, MIR100, OR8B2, OR8B3, NXPE2, OR8B8, OR8D2, OR10G7, OR10G8, OR10G9, OR10G4, LOC256880, H2AZ1, OR8G1, OR8G5, OR8D1, LINC00905, CYP4F3,
DNAJB14, DAPP1, LAMTOR3, ZNF737, ZNF682, USP2-AS1, OR10H3, CILP2, YJEFN3, TSSK6, NDUFA13, PBX4, TACR3, ZNF101, ZNF90, CENPE, MTTP, TRMT10A, TBCEL, VWA5A, BLID, RNF26, C1QTNF5, MFRP, USP2,
MCAM, THY1, OR52E4, PANX3, FYRD1, LINC00663, CYP4F8, LINC01216, MANBA, MIR4493, HSPA8, BSX, LOC341056, CLMP, MIR100HG, MIR125B1, NECTIN1, PPP3CA-DT, TMEM161A, ADH7, GRAMD1B, C4orf17, SPA17, SIAE, OR10H2,
APOA5, ZNF486, CPAMD8, SIK3-IT1, ARHGEF38, AIMP1, GIMD1, BORCS8, HTR3A, BACE1-AS, BACE1, SLC39A8, MAU2, SUGP1, TM6SF2, HAPLN4, OR8B12, TMPRSS5, CEP164, CLDN25, MEF2B, BORCS8-MEF2B, ZW10, PLAC8, COPS4,
CXXC4, CYP4F22, PGLYRP2, GSTCD, NNMT, C11orf71, SCN3B, RNF214, JHY, PCSK7, TAGLN, LOC100652768, SIDT2, PPP3CA, OR8A1, TET2, COQ2, HPSE, HYLS1, PUS3, DDX25, GPAT3, STT3A, PATE4, EI24,
FEZ1, ACRV1, PATE2, PATE1, ZNF202, CHEK1, ARHGEF38-IT1, PATE3, UBASH3B, ABCG4, NHERF4, NLRX1, APOA4, DRC12, APOA1, APOC3, ZBTB16, ADH1A, ADH1C, ADH1B, VPS11, C2CD2L, H2AX, HINFP, HMBS,
DPAGT1, SMARCAD1, PCNAP1, ADH6, ZNF714, CBL, ZPR1, BUD13, HYOU1, PPA2, SLC37A4, MIR1270, ZNF626, HTR3B, NR2C2AP, RFXANK, NCAN, TMPRSS13, TBCK, FXYD6, FXYD2, FXYD6-FXYD2, INTS12, USP28, ZNF506,
CDON, ANKK1, DKK2, DRD2, ZNF253, HPGDS, MIR4301, NPNT, DSCAML1, PTS, PLET1, ADH4, ZNF93, SORL1, OR8G2P, THAP9-AS1, HELQ, MRPS18C, ABRAXAS1, ROBO3, ROBO4, LIN54, ADH5, ZNF85, SEC31A,
ZNF430, SCD5, MIR575, LINC00575, RPUSD4, GATAD2A, MIR4492, UPK2, CXCR5, CRTAM, BCL9L, GSEC, SIRAL1, SRPRA, TTC12, NCAM1-AS1, FOXRED1, TIRAP, ESAM, VSIG2, DCPS, MSANTD2, PSG8, ZNF826P, BCO2,
IL18, TEX12, SDHD, TIMM8B, GRIK4, SENCR, FLI1, KCNJ1, HNRNPDL, ENOPH1, UGT2B17, THAP9, TP53AIP1, HNRNPD, KCNJ5-AS1, ATOH1, KCNJ5, TMEM218, HEPACAM, HEPN1, LINC01088

Low copy number (1156):
BBOX1, STIM1, LIN7C, FIBIN, LRRC37A4P, KNL1, MIR610, KIF18A, BDNF, CCDC34, SLC5A12, ACP5, BDNF-AS, RNU6-16P, MYOD1, LOC494141, LDHA, SAA2-SAA4, SAA4, SAA2, SAA1, KCNC1, TMEM86A, UEVLD, TPH1,
USH1C, IGSF22, SPTY2D1, SAAL1, MRGPRX3, SAA3P, TSG101, MISFA, LDHAL6A, NCR3LG1, NUCB2, MRGPRX2, NKX1-2, LDHC, MUC15, POLR1HASP, METTL15, PRMT3, HTATIP2, DBX1, MIR4486, MIR4694, LOC100126784, NAV2-AS5, MRGPRX4,
GTF2H1, GAS2, CCDC179, FANCF, ANO5, SVIP, MOXD1, KCNA4, FSHB, ARL14EP, LINC00320, MIR4273, HPS5, ZDHHC13, SERGEF, SLC17A6, POTEF, RDH13, LGR4, DCDC1, SOBP, ANO3, E2F8, MIR548I4, CSRNP3,
OR4N2, NAV2-AS4, PTPN5, ADAMTSL3, MPPED2, NTRK3, CSRP3, LINC00869, PXN-AS1, PXN, PLA2G1B, SIRT4, BICDL1, RPLP0, RAB35, FAR2P1, RPL6, MIR1178, PRKAB1, SNORA49, DDX51, GALNT9, NOC4L, EP400P1, LOC100130238,
MSI1, NAA25, ERP29, TMEM116, TRAFD1, SMARCA4, MIR4498, KCNJ11, ABCC8, LHX5, SDSL, CFAP73, SLC8B1, OAS1, DDX54, RITA1, DRC10, SDS, TPCN1, SLC6A5, COX6A1, TRIAP1, GATC, SRSF9, DYNLL1,
NRAV, LRCOL1, HRK, ZNF717, MIR4472-2, PHETA1, DYRK2, ADAM1A, HECTD4, PEBP1, RFC5, LRRC4C, EP400, PUS1, SFSWAP, MMP17, USP30-AS1, ALKBH2, PLBD2, OAS2, OAS3, DTX1, RPH3A, POP5, RNF10,
LLPH, FBRSL1, P2RX2, MAP1LC3B2, LINC00173, LRRC10, CCT2, MIR3913-2, MIR3913-1, LYZ, MIR1279, YEATS4, SH2B3, MAPKAPK5-AS1, ALDH2, CAND1, TBX3, HNF1A-AS1, HNF1A, ACADS, MIR4700, UNC119B, MLEC, RPSAP52, HELB,
HSPB8, WSB2, SUDS3, VSIG10, KCTD10, LINC01257, TMBIM4, ULK1, NFKBIE, MIR4647, SLC35B2, TMEM151B, HSP90AB1, SLC29A1, CAMKK2, MIR620, FOXN4, RASAL1, CUX2, ZNF26, USP30, UNG, SPATS1, MIR4642, TMEM233,
COQ5, ZNF10, RUMY2, SPRING1, PTPN11, CPSF6, LOC100507250, SLC35E3, RAP1B, SNORA70G, MAPKAPK5, RNFT2, OASL, CABP1, FBXO21, MYL2, VHRT, SPPL3, MMAB, UBE3B, GIT2, GCN1, IRAK3, CCDC60, FBXO9,
DRC5, P2RX4, NOS1, SVOP, DAO, CDC5L, TBX5, TBX5-AS1, CLDN10-AS1, H2BP1, FCGR1BP, GSTA3, MRPL14, TMEM63B, ZNF605, KCNMB4, BEST3, CNOT2, PGK2, CRISP3, CRISP2, GLYATL3, RHAG, C6orf141, CPM,
NUP107, MDM2, CAPN11, APPL2, NOPCHAP1, PTPRB, C12orf75, ACAD10, TMEM263, CRY1, RIC8B, TBC1D30, LINC02389, MSRB3, C12orf76, ANKRD13A, IFT81, GPN3, VPS29, FAM216A, ATP2A2, TCTN1, RAD9B, HVCN1, ARPC3,
ANAPC7, PPP1CC, LINC00934, MVK, FAM222A, FAM222A-AS1, TCHP, MIR4497, HMGA2, PAH, LINC00485, ASCL1, GSTA4, CILK1, GCM1, AARS2, ANAPC5, TCTN2, FICD, ISCU, SART3, CORO1C, SELPLG, TMEM119, HCRTR2,
TBK1, XPOT, MIR548Z, MIR548C, GFRAL, ENPP4, ENPP5, PLA2G7, ANKRD66, SLC25A27, TDRD6, CLDN10, GSTA5, ZNF268, MLXIP, PGAM5, CRISP1, MMUT, FBXW8, AVPR1A, RXYLT1, CENPQ, DEFB112, DEFB113, DEFB110,
DEFB133, DEFB114, LINC03040, IL17F, IL17A, MIR206, MIR133B, GNS, MCM3, EFHC1, PAQR8, GSTA7P, LOC730101, KICS2, LOC100505978, TCP11L2, BRAP, IFNG, IL26, SAXO6, IL22, MTERF2, GNPTAB, DRAM1, SYCP3,
SNRNP35, RILPL1, MIR3908, TMED2, DDX55, RILPL2, KMT5A, P2RX7, C12orf43, WIF1, LEMD3, MIR5685, PPTC7, TFAP2D, RPS16P5, CCDC63, ELOVL5, GLTP, TRPV4, ZFC3H1, THAP2, VEGFA, GTPBP2, MAD2L1BP, RSPH9,
MRPS18A, MED13L, MORN3, ADGRF5, C12orf42, SSH1, KLHL31, HCFC2, C12orf56, GUCA1B, MRPS10, MEP1A, DIABLO, B3GNT4, VPS33A, WASHC3, LINC01465, MIRLET7I, MON2, IL31, CKAP4, WASHC4, FAABTP, SPIC, TBC1D15,
MRS2P2, MIR4304, ARL6IP4, OGFOD2, CDK2AP1, MTRFR, EIF2B1, TFAP2B, MIR3922, IGF1, ATP6V0A2, TJAP1, LRRC73, DLK2, POLR1C, YIPF3, XPO5, POLH, SACK1B, NFYB, ORAI1, BCL7A, NT5DC3, ADGRF1, ADGRF4,
TDG, HSP90B1, UQCC6, MIR3652, GLT8D2, PSMD9, DNPH1, TTBK1, ZNF318, SLC22A7, CRIP3, LRRC1, GUCA1A, OPN5, CYP39A1, ADGRF2P, ARL1, PGC, FRS3, TOMM6, PRICKLE4, SLC41A2, RAB3IP, RAB21, NUP37,
ATG7, PTPRR, RASSF3, LRRC43, ALDH1L2, TRAM2, TSPAN8, RFX4, NUAK1, LOC100287944, PRDM4, ASCL4, PWP1, LOC728739, WSCD2, SLC17A8, UTP20, MYBPC1, MIR4641, PITPNM2, LOC100507091, MPHOSPH9, BAG2, RAB23, GUSBP4,
MIR586, PMCH, SETD1B, LINC01089, TBCC, ATP6V0CP3, BICRAL, PEX39, RPL7L1, RNF34, TFEB, DPY19L2, ANKLE2, CLIP1-AS1, CLIP1, RUNX2, HIP1R, HPD, HCAR3, HCAR1, DENR, CCDC62, PTK7, SRF, CUL9,
TNFRSF21, BYSL, MED20, CHFR, TAF8, GOLGA3, APOBEC2, OARD1, TSPO2, LINC01512, TREML1, TREM2, TREML3P, TREML5P, TREML4, TREM1, NCR2, COL21A1, FKBPL, ATF6B, TRHDE-AS1, KLHDC3, GNMT, CNPY3, PTCRA,
MEA1, RRP36, PPP2R5D, PEX6, CUL7, MRPL2, KLC4, USP15, TMEM14A, GAS2L3, CHPT1, DEPDC4, SCYL2, FOXP4, SBNO1, GTF2H3, BEND6, PXMP2, ABCB9, RHOF, UBR2, PRPH2, TMEM120B, TNXA, CYP21A1P,
CYP21A2, TREML2, BMP5, ZCCHC8, TDRG1, VPS37B, HCAR2, RSRC2, CMKLR1, AIF1, PARPBP, CIT, USP49, NFYA, UNC5CL, MCCD1, PTCHD4, SRGAP1, BLTP3B, NCOA7, SRRM4, NCAM2, MIR5188, UBC, DHX37,
ABCC10, TRERF1, SNORD84, NFKBIL1, ATP6V1G2, CCDC92, NCR3, TNF, LST1, LTB, LTA, KIAA1586, ZNF451, CFAP251, C4B, DXO, WHR1, C4B_2, C4A, MIR1236, HLA-DRA, KDM2B, LINC00951, LUZP2, KNTC1,
C6orf132, TINAG, MLIP-IT1, MIR4646, APOM, LY6G5C, LY6G5B, CSNK2B, GPANK1, C6orf47, MICB, TSBP1, MOCS1, FRS2, TRHDE, PPM1H, PKHD1, ACTR6, MYO1H, AACS, DDX39B, SNORD117, ATP6V1G2-DDX39B, ZNF664, DNAH10,
XPR1, SNORD48, HSPA1B, NEU1, SNORD52, SNHG32, CFB, EHMT2, SLC44A4, ZBTB12, C2, SKIC2, NELFE, LINC00939, VWA7, VARS1, SAPCD1, LY6G6C, LY6G6E, LY6G6D, CLIC1, MPIG6B, DDAH2, LY6G6F, ABHD16A,
MSH5-SAPCD1, MSH5, BTNL2, TNXB, SLC15A4, LINC00943, ATXN7L3B, GSTA1, RFLNA, STAB2, TTC41P, TESC, LGR5, CCND3, CELF1, GOLGA2P5, MIR1827, SNORD67, MIR5582, KCNK16, HLA-B, LOC100507205, NAV2, MIR129-2, MIR670,
AGPAT1, RNF5, EGFL8, PPT2-EGFL8, PPT2, LOC100507547, PRRT1, HNRNPKP3, KCNK17, API5, HSPA1A, HSPA1L, LSM2, ACACB, HCG23, MDC1, TUBB, FLOT1, IER3, LOC100507377, LOC100128554, RCAN2, BAG6, SNORA38, CSTPP1,
ADCY10P1, METAP2, HAL, ELK3, NR1H3, ACP2, ARFGAP2, DDB2, PACSIN3, RAPSN, PSMC3, MADD, MYBPC3, MIR331, MIR3685, NRM, PPP1R18, C6orf136, DHX16, ATAT1, CAPS2, GLIPR1L1, AGER, PBX2, GPSM3,
LRP4-AS1, CHRM4, MIR4688, MDK, DGKZ, CREB3L1, SLC9A7P1, C11orf96, SEC14L1P1, ACCS, TAOK3, TTC17, CD82, LINC00944, LOC440117, HSD17B12, KRR1, GLIPR1, PRRC2A, UROD, CLPSL2, USP44, LTA4H, CCDC38, MIR4303,
POLR3B, DEF6, ZNF76, FANCE, RPL10A, SLC39A13, MIR1251, KCNC2, SFTA2, VARS2, MIR4640, DDR1, GTF2H4, GLIPR1L2, MUC21, HMGCLL1, MIR5700, CEP83-DT, ZNF408, CKAP5, MIR3160-1, MIR3160-2, TMPO-AS1, LOC643770, ACCSL,
EXT2, KIF6, MIR135A2, SCARB1, KCNK5, CDK17, SAYSD1, KIFC1, ZBTB9, GSTA2, DST, DAXX, PFDN6, RGL2, ZBTB22, TAPBP, FREY1, PEX16, LARGE2, MIR1275, SMIM29, HMGA1, RPS10, NUDT3, RPS10-NUDT3,
AMDHD1, LHFPL5, SRPK1, HECTD3, PRODH, MIR5690, ARMC12, SLC35C1, SPDEF, PACSIN1, TEAD3, SCUBE3, HLA-E, GNL1, HCG27, POU5F1, TCF19, NOTCH4, HLA-C, ABTB3, MUC22, MUCL3, C6orf15, CDSN, LINC01016,
LEMD2, MLN, ANO4, SNORA53, F2, ARHGAP1, MIR3612, EMBP1, WDR46, B3GALT4, RPS18, TMPO, MAPK8IP1, CRY2, ALKBH3, ALKBH3-AS1, ALX4, CD2AP, UQCC2, TSPAN19, SLC6A15, LOC100131047, BBS10, PHF1, CUTA,
MIR5004, BAK1, LINC00336, GGNBP1, MIR877, ABCF1, PPP1R10, MRPS18B, PRR3, MIR628, ALX1, AKR1A1, MMACHC, PRDX1, CCDC163, LINC01144, HPDL, MUTYH, PIGB, TOE1, CLPS, PSORS1C2, SNRPC, MIR618, MIR4699,
ADAM30, TCP11, CLPSL1, MDGA1, SKINT1L, SNRPF, MAPK13, TAFA2, TULP1, PPARD, SYT13, LRP4, NTN4, BRPF3, PSORS1C1, FOXB1, MKRN9P, SLC25A3, KRT19P2, NR2C1, MIR492, NDUFA12, SLC5A8, ATG13, TIPE3,
COL11A2, RXRB, HLA-DPA1, MIR219A1, HSD17B8, HCG25, VPS52, SLC39A7, RING1, LEO1, CEP83, MYF5, MYF6, MIR617, ILRUN, MIR4713, NTS, AP4E1, DCAF13P3, ITPR3, MIR3973, FJX1, USP50, POLR2M, DLEU2L,
DAAM2, CCDC167, RNF8, PIM1, GLO1, PDE4DIP, OSBPL8, ONECUT1, NCOR2, SYNGAP1, RASSF9, RSL24D1, PIERCE2, RAB27A, LOC441601, PYGO1, KERA, LUM, EPYC, TAF11, CCER1, BLTP3A, LINC02716, RAG1, CSTF3-DT,
CSTF3, NBPF7P, REG4, PHGDH, SLC26A8, MAPK14, HLA-DMB, MIR1266, PRTG, MKNK1-AS1, KNCN, NOTCH2, MIR211, RAG2, L1TD1, POC1B-GALNT4, GALNT4, LOC221122, TP53I11, LOC100507384, VEZT, LINC00507, HLA-L, RPP21, PSORS1C3,
NSMCE3, GCNT3, RHD, NASP, CCDC17, ARPP19, APAF1, IKBIP, RLIG1, CEP290, TMTC3, ZC3H11D, CMTR1, HARBI1, AMBRA1, LOC728084, HLA-DOA, BRD2, LOC100289656, WHAMMP2, BCL2L10, LOC283710, KLF13, ETV7, TMOD2,
BNIP5, TRAF6, ALG6, FOXD3, USP1, USP8, CLLU1-AS1, CLLU1, SPPL2A, PPIL1, PLEKHG7, TRPM7, TM2D1, HLA-DQA2, TBC1D22B, TMEM217, ZFAND3, PHLDA1, NAP1L1, POLE, RBM19, ZNF697, LRRIQ1, CCPG1, DNAAF4,
PAX6, HLA-DMA, HSD3B1, DCN, RPS15AP10, LINC00615, HIPK3, CSRP2, ZDHHC17, ATXN2, KLHL27, GPBP1L1, TMEM69, ZNF280D, LINC00294, RCN1, EIF3M, DEPDC7, CDKN1A, RAB44, MKNK1, MOB3C, TEX38, EFCAB14-AS1, ATPAF1,
MTMR10, HOMER2, DUSP6, ATP2B1, FAN1, MIR1252, ATP2B1-AS1, NEDD1, SRSF3, HSP90AB4P, DNAJC24, FAM81A, TMOD3, BNIP2, KITLG, TRIM40, TRIM10, TRIM15, TRIM26, CCDC59, LIN7A, GNB5, PXT1, GABPB1-IT1, HDC,
LYSMD2, DMXL2, SCG3, GRM4, GUSBP2, GLDN, LINC00926, ANGPTL3, ATG4C, TRIM44, C6orf89, ITGB3BP, L3MBTL4, AQP9, ATOSA, LURAP1, POMGNT1, LRRC41, TSPAN1, UQCRH, FAAH, NSUN4, ANKS1A, LINC00622, DNAAF4-CCPG1,
PI16, MIR4794, CYP2J2, E2F7, ACSS3, STK38, DMBX1, PAX6-AS1, CCDC73, PRRG4, PSMB8, PSMB8-AS1, TCP11L1, ZSWIM5, MIR3925, TAP2, SLC5A9, ZNF653, ELOF1, PRKCSH, ODAD3, CNN1, ECSIT, ELAVL3, RGL3,
EPOR, SWSAP1, MIR1343, POC1B, PRDM11, SLTM, ELF5, MIR4711, GTF2A2, SLC1A6, MAPK6, NR1H4, TRIM31, OR12D2, OR11A1, OR14J1, OR5V1, OR12D3, OR10C1, TRIM27, LOC401242, LOC100129636, ZNF311, OR2W1, OR2B3,
GLP1R, SLC24A5, CTXN2, MYEF2, MIR4712, GABPB1-AS1
